microRNA set: Golgi trans cisterna (GO:0000138)
Species: Mus musculus
Database: miEAA, GO Annotations indirect mature

microRNAs (24):
mmu-miR-466i-3p mmu-miR-15a-5p mmu-miR-743b-3p mmu-miR-465b-3p mmu-miR-1912-3p mmu-miR-465a-3p mmu-miR-465c-3p mmu-miR-450b-5p mmu-miR-3572-3p mmu-miR-804 mmu-miR-425-5p mmu-miR-466q mmu-miR-1958 mmu-miR-129-5p mmu-miR-9-5p mmu-miR-743a-3p mmu-miR-7b-5p mmu-miR-362-3p mmu-miR-17-5p mmu-miR-466n-3p mmu-miR-223-3p mmu-miR-329-3p mmu-miR-692 mmu-miR-124-3p
